microRNA set: AC005523.2
Species: Homo sapiens
Database: miEAA, NPInter precursor

microRNAs (2):
- hsa-mir-6807
- hsa-mir-29c
